Organism: Mus musculus
Source: miEAA, miRPathDB GO Cellular component mature

microRNAs (6):
mmu-miR-1839-5p, mmu-miR-196a-5p, mmu-miR-196b-5p, mmu-miR-206-3p, mmu-miR-222-3p, mmu-miR-331-5p

microRNA set: small ribosomal subunit
